Organism: Rattus norvegicus
Source: SMPDB, Enrichment Map gene sets
Note: members projected from human orthologs

Genes (2):
Hsp90aa1, Nr3c1

Pathway: Prednisolone Action Pathway
Identifier: SMP0000441
